# autonomic nervous system neoplasm

Organism: Homo sapiens
Source: Harmonizome dataset DISEASES Curated Gene-Disease Association Evidence Scores
Set type: disease
Association: gene-disease associations by integrating evidence from manual literature curation
Measurement: association by literature curation

A peripheral nervous system neoplasm that is located_in the autonomic nervous system. (Human Disease Ontology, DOID_2621)

Genes (7):
- ALK (ALK receptor tyrosine kinase)
- BARD1 (BRCA1 associated RING domain 1)
- ERBB2 (erb-b2 receptor tyrosine kinase 2)
- KIF1B (kinesin family member 1B)
- LMO1 (LIM domain only 1)
- MYCN (MYCN proto-oncogene, bHLH transcription factor)
- PHOX2B (paired like homeobox 2B)
